Organism: Homo sapiens
Source: Human Protein Atlas

Genes (11):
F2 F5 F8 F9 HRG PLG PROC PROS1 SERPINC1 SERPIND1 THBD

Gene class: Thrombophilia
